Organism: Homo sapiens
Source: Harmonizome dataset HMDB Metabolites of Enzymes
Set type: metabolite
Association: protein-metabolite associations by manual literature curation
Measurement: association by literature curation

Genes (34):
- APOA1 (apolipoprotein A1)
- APOA4 (apolipoprotein A4)
- APOA5 (apolipoprotein A5)
- APOB (apolipoprotein B)
- APOC3 (apolipoprotein C3)
- APOE (apolipoprotein E)
- CD36 (CD36 molecule (CD36 blood group))
- CEL (carboxyl ester lipase)
- CES1 (carboxylesterase 1)
- CETP (cholesteryl ester transfer protein)
- CPT1A (carnitine palmitoyltransferase 1A)
- CPT1B (carnitine palmitoyltransferase 1B)
- CPT2 (carnitine palmitoyltransferase 2)
- DGAT1 (diacylglycerol O-acyltransferase 1)
- DGAT2 (diacylglycerol O-acyltransferase 2)
- LIPA (lipase A, lysosomal acid type)
- LIPC (lipase C, hepatic type)
- LIPE (lipase E, hormone sensitive type)
- LIPF (lipase F, gastric type)
- LIPG (lipase G, endothelial type)
- LPL (lipoprotein lipase)
- MGLL (monoglyceride lipase)
- MOGAT1 (monoacylglycerol O-acyltransferase 1)
- MOGAT2 (monoacylglycerol O-acyltransferase 2)
- MOGAT3 (monoacylglycerol O-acyltransferase 3)
- MTTP (microsomal triglyceride transfer protein)
- P4HB (prolyl 4-hydroxylase subunit beta)
- PLB1 (phospholipase B1)
- PNLIP (pancreatic lipase)
- PNLIPRP1 (pancreatic lipase related protein 1)
- PNLIPRP2 (pancreatic lipase related protein 2 (gene/pseudogene))
- PNPLA3 (patatin like domain 3, 1-acylglycerol-3-phosphate O-acyltransferase)
- PNPLA4 (patatin like domain 4, phospholipase and triacylglycerol lipase)
- SLC27A1 (solute carrier family 27 member 1)

Gene set: TG(18:1(9Z)/18:1(11Z)/18:4(6Z,9Z,12Z,15Z))
Link: http://www.hmdb.ca/metabolites/HMDB49895
